Set: parkinson
Species: Homo sapiens
Database: Harmonizome dataset GeneRIF Biological Term Annotations
Set type: biological term
Association: gene-biological term associations from literature-supported statements describing functions of genes
Measurement: association by literature curation

Genes (210):
ABCA5, ABCB1, ACE, ADH1C, ADORA2A, ALDH1A1, ANG, APOA1, APOC1, APOD, APOE, APP, ATF2, ATG7, ATP13A2, ATXN2, ATXN3, BAG2, BDNF, BID, BST1, C9orf72, CASP3, CASP9, CAST,
CCK, CD200R1, CHGA, CHRNA4, CHRNA7, CIAPIN1, CNR1, COMT, CP, CSNK2B, CUL9, CXCL12, CYP2D6, CYP2E1, DCTN1, DDX3Y, DLG1, DNAJC13, DNAJC6, DNM1L, DRD2, DRD3, EIF4G1, ELAVL4, ERBB4,
ESR2, FBXO41, FBXO48, FGF20, FKBP1A, FKBP4, FLOT1, FMR1, FOSB, FOXO1, FUBP1, FUS, GAK, GATA2, GBA1, GBA2, GDNF, GFRA1, GIGYF2, GLA, GLIS1, GRN, GSK3B, GSTA4, GSTM1,
GSTO1, GSTP1, GSTT1, HERPUD1, HFE, HIVEP3, HLA-DRA, HMOX1, HOMER1, HPCA, HRH1, HS1BP3, HSPA4, HSPA9, HTR1B, HTRA2, IDE, IGF1, IL10, IL18, IL1B, IL6, IREB2, ITIH4, L1RE1,
LAMP2, LAMP3, LIF, LINGO1, LINGO2, LRRK1, LRRK2, LY6E, MAOB, MAP3K10, MAP3K5, MAPT, MCL1, MEF2D, MIR103A1, MIR103A2, MIR196A2, MIR29A, MIR30B, MMP3, MSX1, MT-ND5, MTHFR, MTNR1A, MTNR1B,
MTX1, NAT1, NAT2, NEDD4, NEDD9, NFKB1, NOD2, NOS1, NOS2, NPPB, NQO2, NR4A2, NUCLEOLIN, PARK10, PARK16, PARK3, PARK7, PARP1, PICALM, PIN1, PINK1, PITX3, PLA2G6, POLG, PON1,
PRKCD, PRKN, PRRT2, PVALB, RAB29, RAB39B, RB1, RET, RNF11, RNF19A, RPS4Y1, S100B, SCARB2, SCN8A, SELENOP, SERPINA3, SIAH1, SLC11A2, SLC18A2, SLC41A1, SLC6A2, SLC6A3, SLC6A4, SMPD1, SNCA,
SNCAIP, SNCB, SOD1, SPP1, SPR, SQSTM1, SREBF1, STK39, SYNJ1, TARDBP, TEF, TF, TFAM, TFB1M, TFB2M, TH, TLR2, TLR9, TNF, TNFRSF1A, TNFRSF1B, TP73, TWNK, TYR, UCHL1,
UCP2, USP24, USP40, VDR, VEGFA, VPS35, WNT3, XCR1, XIST, YWHAH
